microRNA set: guanine phosphoribosyltransferase activity (GO:0052657)
Species: Mus musculus
Database: miEAA, GO Annotations indirect mature

microRNAs (3):
- mmu-miR-24-3p
- mmu-miR-301b-3p
- mmu-miR-19b-3p
